# SM(d18:0/24:0)

Organism: Homo sapiens
Source: Harmonizome dataset HMDB Metabolites of Enzymes
Set type: metabolite
Association: protein-metabolite associations by manual literature curation
Measurement: association by literature curation

Genes (48):
- PIGU (phosphatidylinositol glycan anchor biosynthesis class U)
- CPTP (ceramide-1-phosphate transfer protein)
- NPC2 (NPC intracellular cholesterol transporter 2)
- PLEKHA8 (pleckstrin homology domain containing A8)
- GLTP (glycolipid transfer protein)
- GBGT1 (globoside alpha-1,3-N-acetylgalactosaminyltransferase 1 (FORS blood group))
- B3GALT5 (beta-1,3-galactosyltransferase 5)
- B3GNT5 (UDP-GlcNAc:betaGal beta-1,3-N-acetylglucosaminyltransferase 5)
- SAMD8 (sterile alpha motif domain containing 8)
- PIGP (phosphatidylinositol glycan anchor biosynthesis class P)
- PIGY (phosphatidylinositol glycan anchor biosynthesis class Y)
- PIGM (phosphatidylinositol glycan anchor biosynthesis class M)
- CD1D (CD1d molecule)
- CD1E (CD1e molecule)
- SMPD2 (sphingomyelin phosphodiesterase 2)
- PIGB (phosphatidylinositol glycan anchor biosynthesis class B)
- PIGN (phosphatidylinositol glycan anchor biosynthesis class N)
- PIGV (phosphatidylinositol glycan anchor biosynthesis class V)
- PIGC (phosphatidylinositol glycan anchor biosynthesis class C)
- SMPD1 (sphingomyelin phosphodiesterase 1)
- CD1A (CD1a molecule)
- PIGL (phosphatidylinositol glycan anchor biosynthesis class L)
- PIGK (phosphatidylinositol glycan anchor biosynthesis class K)
- PLEKHA8P1 (pleckstrin homology domain containing A8 pseudogene 1)
- PIGW (phosphatidylinositol glycan anchor biosynthesis class W)
- ENPP7 (ectonucleotide pyrophosphatase/phosphodiesterase 7)
- PIGX (phosphatidylinositol glycan anchor biosynthesis class X)
- LBP (lipopolysaccharide binding protein)
- B3GAT1 (beta-1,3-glucuronyltransferase 1)
- PIGS (phosphatidylinositol glycan anchor biosynthesis class S)
- PLCD3 (phospholipase C delta 3)
- PIGQ (phosphatidylinositol glycan anchor biosynthesis class Q)
- PIGZ (phosphatidylinositol glycan anchor biosynthesis class Z (Gwada blood group))
- SMPD3 (sphingomyelin phosphodiesterase 3)
- CD1B (CD1b molecule)
- GBA2 (glucosylceramidase beta 2)
- GLTPD2 (glycolipid transfer protein domain containing 2)
- GM2A (ganglioside GM2 activator)
- SMPD4 (sphingomyelin phosphodiesterase 4)
- GPAA1 (glycosylphosphatidylinositol anchor attachment 1)
- PSAP (prosaposin)
- CD1C (CD1c molecule)
- PIGO (phosphatidylinositol glycan anchor biosynthesis class O)
- PIGF (phosphatidylinositol glycan anchor biosynthesis class F)
- PIGA (phosphatidylinositol glycan anchor biosynthesis class A)
- PIGT (phosphatidylinositol glycan anchor biosynthesis class T)
- PIGH (phosphatidylinositol glycan anchor biosynthesis class H)
- PIGG (phosphatidylinositol glycan anchor biosynthesis class G (EMM blood group))

Link: http://www.hmdb.ca/metabolites/HMDB12094
